autosomal recessive nonsyndromic deafness 1A
Mus musculus, Rat Genome Database disease ontology annotations

An autosomal recessive nonsyndromic deafness that is characterized by prelingual onset with usually stable hearing loss and has material basis in mutation in the GJB2 gene on chromosome 13q12.

Identifier: DOID:0110475
Synonyms: autosomal recessive deafness 1A; AUTOSOMAL RECESSIVE DEAFNESS TYPE 1A; AUTOSOMAL RECESSIVE NONSYNDROMIC HEARING LOSS 1A; DFNB1A; digenic deafness GJB2/GJB3; digenic deafness GJB2/GJB6
Parent terms: is a autosomal recessive nonsyndromic deafness; is a digenic disease
Evidence codes: IAGP association of genotype and phenotype; ISO sequence orthology

Genes annotated directly (4):
- Cryl1 (crystallin, lambda 1): ISO from ClinVar PMID:15994881
- Gjb2 (gap junction protein, beta 2): IAGP from MouseDO; ISO from CTD; ISO from OMIM; 3 more
- Gjb3 (gap junction protein, beta 3): ISO from CTD; ISO from OMIM; ISO from ClinVar PMID:12791041
- Gjb6 (gap junction protein, beta 6): IAGP from MouseDO; ISO from CTD; ISO from OMIM; 1 more
